Organism: Homo sapiens
Source: miEAA, HMDD precursor

microRNAs (8):
hsa-mir-10a hsa-mir-137 hsa-mir-145 hsa-mir-155 hsa-mir-181c hsa-mir-200b hsa-mir-21 hsa-mir-222

microRNA set: Hypertrophic Scar
